# TO-901317

Organism: Homo sapiens
Source: Harmonizome dataset DGIdb Drug Targets 2026
Set type: drug
Association: protein-drug associations by data aggregation and curation
Measurement: association by data aggregation

Genes (12):
NR1H2 RORA NR1H3 PPARA RORC NR1H4 RXRA TARDBP NR3C1 ATXN2 NFE2L2 AR

Link: https://dgidb.org/results?searchType=drug&searchTerms=TO-901317
